# RNA acetylation

Organism: Schizosaccharomyces pombe
Source: Gene Ontology annotations
Aspect: biological process
Evidence codes: IEA electronic annotation

The posttranscriptional addition of one or more acetyl groups to specific residues in an RNA molecule.

Genes annotated directly (1):
- nat10 (rRNA/tRNA cytidine N-acetyltransferase): involved in, IEA

Further genes annotated to more specific terms (1):
tan1

Identifier: GO:1990884
Parent terms: is a RNA modification
Child terms with annotated genes: tRNA acetylation (2); rRNA acetylation (1)
